# Periventricular zone

Organism: Mus musculus
Source: Enrichr library Allen Brain Atlas
Set type: genes expressed above or below the brain average in a brain structure
Resource: http://www.brain-map.org/

Up-regulated or higher (301):
Adamts12, Adamts1, Adat1, Adcy5, Adgrg1, Agrp, Aimp2, Aldh1l2, Amigo2, Angpt1, Ankmy2, Apoa5, APOBEC3B, Arhgap36, Arl10, As3mt, Asb4, Atpaf2, Avp, Avpr1a, Bahcc1, Baiap3, Baz2b, Bcl2l10, Bcl2l14,
Bhmt, Birc5, Brd3, C14ORF119, C14ORF79, C2ORF49, C2ORF68, C4ORF17, C8ORF37, Calcr, Camsap1, Cartpt, Cbln4, Cbx5, Ccdc180, Ccdc78, Ccn4, Ccnb1, Cd63, Cd9, Cdk20, Cfap100, Cfap52, Cfd, Chrm5,
Cited1, Clca2, Clcc1, Cldn4, Clec1b, Clu, Cnn2, Col4a5, Col5a2, Commd8, Coq8b, Cpa1, Crabp1, Cryz, Cst11, Csta1, Ctss, Cul7, Dapk2, Ddx55, Dedd2, Derl2, Dio2, Dlk1, Dlx1,
Dnai3, Dnajb9, Dnajc11, Dpm3, Dync2h1, E2f2, Efcab9, Efhd1, Efna5, Elof1, Epm2aip1, Epyc, Ern1, Erp29, Erp44, Esr1, Esyt3, Fads1, Farp2, Fbxo10, Fcgr2b, Fcrla, Fezf1, Fhl1, Fign,
Foxj1, Frg1, Frmpd2, Frzb, Fscn3, Fzd5, G3bp1, Gabrg1, Gabrq, Gal, Galm, Gatc, Gca, Gdpd2, Get1, Ghrh, Gjd4, Glp1r, Gna15, Gnai2, Golph3l, Gpatch2, Gpc3, Gpc4, Gpld1,
Gpr101, Gpr50, Gpx3, Grtp1, Gsx1, Gtf2h2, Ngb, Hacd4, Haus4, Ppox, Hemgn, Hemk1, Hes7, Hnf4a, Hoxd10, Hsd3b7, Ifne, Il13ra1, Il17b, Il17re, Il4, Il4ra, Ints8, Isl1, Islr,
Itgam, Itgb6, Itih3, Kcna5, Kdm4c, KIAA1804, Kiss1, Krt8, Lad1, Lox, Lrrc36, Ly86, Ly96, Lztfl1, Mael, Mageb16, Magel2, Gck, Mapk15, Mcm4, Mesd, Mkln1, Mlc1, Mrgprx2, Mtfr1,
Mycbp, Mycbpap, Myl12b, Mzf1, N4bp2, Napepld, NAT6, Neu2, Nkain4, Nol3, Npy, Tec, Nr5a1, Nsmce1, Nt5dc2, Nubp2, Nxn, Odad1, Odad4, Omp, Opn4, Otp, Oxt, P2rx1, P2ry14,
Parp8, Parp9, Pcsk1, Pcsk1n, Pdcl2, Pdgfc, Pdia3, Pdik1l, Peg10, Pgr, Plac8l1, Plagl1, Plb1, Plcd1, Plek2, Plxnc1, Pmch, Polq, Pomc, Popdc1, Prkd3, Prmt2, Prss41, Pts, Rabl2,
Rbbp6, Rcn1, Rdh14, Rnh1, Rnpc3, Rpl18a, Rpl19, Rpn1, Rps12, Rps6ka6, Rps7, Rreb1, Rsbn1l, Rybp, Ryr3, S100pbp, Scnn1a, Sdc2, Sdc4, Sec61b, Sectm1b, Sema6c, SERPINA3, Sft2d2, Sgpp1,
Siglecl1, Sil1, Slc25a13, Slc25a32, Slc33a1, Slc33a2, Slc35e4, Slc4a5, Slc5a9, Slc6a6, Spcs2, Spef2, Spink5, Spint2, Sptlc3, Ssbp4, Sst, Stat3, Stat5b, Surf4, Taf9b, Tapbpl, TAS2R40, Tes, Thbs1,
Tmem176a, Tmem176b, Tmem185b, Tmem209, Tnip3, Tnrc6a, Tom1, Trp53rkb, Tspan10, Ttll8, Txnip, Ucn3, Ufsp1, Upp2, Vat1, Vil1, Vkorc1, Vwa3a, Washc4, Xbp1, Zdbf2, Zfp128, Zfp551, Zfyve19, Zhx3,
ZNF705A

Down-regulated or lower (300):
Rnmt, Armc6, Kcnj11, Scn8a, Nefh, Lrp12, Slc45a4, Sack1d, Supv3l1, Tpd52l2, Pigq, Marchf11, Rhot2, Ythdc2, Spsb3, Epha8, B4galnt3, Helz, Usf2, Trim23, Larp4b, Naa40, Pomp, Stx8, Sgf29,
Ccni, Slc25a36, Slc36a1, Rprd2, ZNF23, C14ORF2, Uap1, Tank, Ube2c, Tsen2, Pvalb, Ckm, Kcna2, Prdx5, Secisbp2l, Max, Ube2m, Efr3a, Zdhhc9, Cog6, Dip2b, Nudt19, Nsd2, Sh3pxd2a, St3gal5,
Ndufa3, Pnkd, Dnajb14, Krt32, Slc24a2, Kif7, Ddx1, Ttc19, Wbp2, Dbndd2, Ptgfrn, Rnf157, Ruvbl1, Prkdc, Polr1e, Napg, Cadps, Vasp, Nkiras1, Sgtb, Phkg2, Fbxo7, Ptpre, Wars1, Cadm3,
Wdr5b, Micu1, Marchf5, Lrrn3, Virma, Dcun1d1, Nrk, Zbtb7a, Gcn1, Naxd, Paqr4, Pttg1, Kctd3, Sanbr, Fhip2b, Letm1, Ttll7, Taf1b, Lin7b, Psmd13, Zfyve9, Rassf5, Syt2, Antxr1, Tubb2b,
Dcp2, Jsrp1, Khdc4, Atpaf1, Lrrc4, Specc1, Porcn, Lpcat4, Sec23ip, Flt4, Phldb1, Ap1m1, Slc7a2, Ppp2r3c, Irgq, Ank1, Taldo1, Afap1, Bpgm, Mob2, Ebag9, Kcnq2, Mgst3, Atxn7l3, Hsp90aa1,
Ppm1e, Pde4a, Klhl17, Arhgef3, Tmem61, Kif3c, Coxfa4, Lrig2, Hps3, Mypop, Cyth1, Mrtfa, Zcwpw2, Drg2, Mrs2, Bcl2l15, Nsfl1c, Cdc50b, Atg4c, Rnf13, Tufm, Dld, Ccr1, Trmt2b, Gde1,
C15ORF52, Cdyl, Slc12a5, CDK11A, Fam163a, Ehd3, Hectd1, Esf1, Sort1, Bdp1, Vps25, C12ORF5, Pebp1, C15ORF59, TMEM110-MUSTN1, Dipk1b, Thsd7a, Map3k10, Ppp2r5e, Cerk, Immt, Klhl38, Scrt1, Cdk16, Coro6,
Kif5c, Cplx1, Arid4b, Cnst, Kmt5a, Zfp212, Dele1, Fgf12, Eno3, Praf2, Lgi2, Casc3, Il27, Ncbp1, C3ORF17, Hnrnph2, Map1lc3b, Psca, Gnb5, Prrt3, Fndc5, Mon1a, Purb, Gak, Piga,
Ppp2r2d, Hagh, Pink1, Arpc4, Blnk, Smyd2, Tsks, Sf3b4, Ano4, Ccdc43, Smchd1, Slc20a1, Ppp1r14a, Frmd5, Lynx1, Borcs8, Zfp526, Lin52, Asb13, Pip4k2a, Arap3, Shld2, Fyttd1, Nkrf, Nacc2,
Ppp1cb, Mex3d, KIAA1217, C11ORF87, C14ORF166, Kcnab3, Inpp5j, Ddx18, Sytl2, Cntn2, Dolk, Nkain1, Llgl1, Svop, Tusc1, Gopc, Rp2, Epha10, Cacng7, Med24, Fkbp8, Eloa, Pygo2, Asap2, Scn4b,
C17ORF49, Zfp609, Ube4b, Coq5, Exoc6b, Kcna1, Ptcd2, Trnp1, Zfyve28, Ccdc85b, Tmem177, Entpd7, Kctd15, Slc25a16, Dazap2, Dhx37, CYHR1, Orai2, Vax2, Ddx47, Ndufaf4, Thoc7, Pip4k2b, Snx27, Shb,
C9ORF156, Parg, Prkcb, Rhot1, Miip, Impa1, Atp5mg, S1pr1, Adarb1, Polr3gl, Scn1a, Ndufv1, Tmed5, Pigz, Fbxo31, Klhl4, Washc3, Atp2b2, Abcg1, Slc75a1, Mrps27, Nipa1, Ncapd3, Pex5l, Bltp3b
